# Orofaciodigital syndrome

Organism: Homo sapiens
Source: Enrichr library Jensen DISEASES
Set type: genes associated with a disease
Resource: http://diseases.jensenlab.org/

Genes (18):
- EVC2 (EvC ciliary complex subunit 2)
- ASCC3 (activating signal cointegrator 1 complex subunit 3)
- GJC2 (gap junction protein gamma 2)
- TCTN3 (tectonic family member 3)
- CEP83 (centrosomal protein 83)
- TBC1D32 (TBC1 domain family member 32)
- TMEM107 (transmembrane protein 107)
- SCLT1 (sodium channel and clathrin linker 1)
- TMEM216 (transmembrane protein 216)
- CLPS (colipase)
- CEP164 (centrosomal protein 164)
- B9D1 (B9 domain containing 1)
- WDPCP (WD repeat containing planar cell polarity effector)
- DDX59 (DEAD-box helicase 59)
- KIF3A (kinesin family member 3A)
- IFT88 (intraflagellar transport 88)
- TMEM231 (transmembrane protein 231)
- OFD1 (OFD1 centriole and centriolar satellite protein)
